FOSBRETABULIN DISODIUM
Homo sapiens, Harmonizome dataset DGIdb Drug Targets 2026

Link: https://dgidb.org/results?searchType=drug&searchTerms=FOSBRETABULIN DISODIUM
Set type: drug
Association: protein-drug associations by data aggregation and curation
Measurement: association by data aggregation

Genes (17):
- BAX (BCL2 associated X, apoptosis regulator)
- BCL2 (BCL2 apoptosis regulator)
- TUBB2B (tubulin beta 2B class IIb)
- TUBA3E (tubulin alpha 3e)
- TUBA3C (tubulin alpha 3c)
- TUBB4A (tubulin beta 4A class IVa)
- TUBA4A (tubulin alpha 4a)
- TUBB3 (tubulin beta 3 class III)
- TUBB6 (tubulin beta 6 class V)
- TUBB8 (tubulin beta 8 class VIII)
- TUBA1B (tubulin alpha 1b)
- TUBA1C (tubulin alpha 1c)
- TUBB4B (tubulin beta 4B class IVb)
- TUBA1A (tubulin alpha 1a)
- TUBB2A (tubulin beta 2A class IIa)
- TUBB1 (tubulin beta 1 class VI)
- TUBB (tubulin beta class I)
